# IFT74

Organism: Homo sapiens
Source: miEAA, miRTarBase mature

microRNAs (10):
- hsa-miR-103a-3p
- hsa-miR-15a-5p
- hsa-miR-15b-5p
- hsa-miR-16-5p
- hsa-miR-195-5p
- hsa-miR-544a
- hsa-miR-590-3p
- hsa-miR-6071
- hsa-miR-6738-3p
- hsa-miR-6828-3p
